synaptic vesicle fusion to presynaptic active zone membrane
Homo sapiens, SynGO

GO term: GO:0031629

Annotated genes (1):
- STX1B (syntaxin 1B): PMID 24587181 (intacttissue, cultneuron, em, patchclamp, generic, wb, knockout, antibody)
